# GO0021631 optic nerve morphogenesis

Organism: Mus musculus
Source: miEAA, miRWalk GO mature

microRNAs (3):
mmu-miR-541-5p mmu-miR-26a-5p mmu-miR-7b-5p
